abnormal major salivary gland morphology
Mus musculus (genes given as human orthologs), Harmonizome dataset MPO Gene-Phenotype Associations

any structural anomaly of the three largest glands of the oral cavity that secrete most of the saliva, including the parotid, submandibular, and sublingual glands (Mammalian Phenotype Ontology, MP_0003792)

Link: http://www.informatics.jax.org/searches/Phat.cgi?id=MP:0003792
Set type: phenotype
Association: gene-phenotype associations from phenotyping studies of knockout mice
Measurement: association by various assays depending on phenotype

Genes (29):
NKX2-3, KCNN4, BHLHA15, MUC19, PRDM16, TRAF3IP2, RET, TWSG1, SIX1, PAX6, FGFR2, TFCP2L1, SEC23B, FAS, GNPTAB, MMP14, RRM2B, E2F1, RXRA, PITX1, SHH, FGF10, CFTR, EDNRA, CCR7,
EGFR, EDN1, SATB2, TK1
